Organism: Mus musculus
Source: MSigDB 2026.2.Mm, GO biological process

Members (12):
- Agxt (alanine-glyoxylate aminotransferase)
- Slc26a1 (solute carrier family 26 (sulfate transporter), member 1)
- Slc26a10 (solute carrier family 26, member 10)
- Slc26a11 (solute carrier family 26, member 11)
- Slc26a2 (solute carrier family 26 (sulfate transporter), member 2)
- Slc26a3 (solute carrier family 26, member 3)
- Slc26a4 (solute carrier family 26, member 4)
- Slc26a5 (solute carrier family 26, member 5)
- Slc26a6 (solute carrier family 26, member 6)
- Slc26a7 (solute carrier family 26, member 7)
- Slc26a8 (solute carrier family 26, member 8)
- Slc26a9 (solute carrier family 26, member 9)

Gene set: GOBP_OXALATE_TRANSPORT
oxalate transport
Exact source: GO:0019532
